# phosphatidylcholine flippase activity

Organism: Schizosaccharomyces pombe
Source: Gene Ontology annotations
Aspect: molecular function
Evidence codes: ISS sequence or structural similarity

Catalysis of the movement of phosphatidylcholine from the exoplasmic to the cytosolic leaflet of a membrane, using energy from the hydrolysis of ATP.

Genes annotated directly (2):
- dnf2 (phospholipid-transporting ATPase): enables, ISS
- SPOM_SPAC4F10.16C (P-type ATPase): enables, ISS

Identifier: GO:0140345
Synonyms: phosphatidylcholine flippase activity (exoplasmic to cytosolic leaflet)
Parent terms: is a phosphatidylcholine intramembrane carrier activity; is a glycerophospholipid flippase activity
